Organism: Homo sapiens
Source: Harmonizome dataset DepMap CRISPR Gene Dependency
Set type: cell line
Association: gene-cell line associations by sensitivity of cell line to gene knockdown
Measurement: relative cell proliferation

Genes (195):
CEP120 LPAR1 TMEM278 MAP2K5 EDNRA MAPK7 FOXC2 CLIC6 GNG12 GRPR WDR89 TRAF7 CDC50A ACP3 HMGXB3 TERT ENAH RGL1 DDX31 BAG2 ELK3 SIRAL2 TSC22D3 DNAJC2 FANCD2OS
IFNA17 TRIM50 AGK ADO TSR3 PRSS50 FRG2B TLE5 TMEM64 COMMD2 ARID3C H2BW1 TSLIG2 CDH2 SHOX2 CYS1 IFNA21 HGFAC MAP3K2 PINX1 TCEA3 TMEM47 SLC2A3 CTBP2 TIAL1
GNL1 APEX2 PAX6 PARP1 LIMK2 BRK1 RAF1 CCNI STOML2 GNB1 KAT14 TRIO IWS1 MDM4 PTPN1 PASK OR2L5 KLK6 CCDC106 FAM193B RIC8A TDP1 HTN3 ZDHHC19 KLK9
SSX1 ERCC4 B4GALNT2 SSX7 POLE4 CRK ABHD17A MRTFA RIOX2 PPP2R5C ZCCHC2 LRRC59 KLHL20 LZTS2 ENTPD5 NAV2 ZWILCH ATE1 PUM3 AXL ZER1 PPM1G NABP1 CTTNBP2NL TCEAL5
TEAD1 BICDL2 PARN FRMD4A PAK4 FBXO10 RCE1 UGT2A3 EMP2 ORC2 DLG5 NTAQ1 IPO4 LPA XAGE2 SGCZ PAGE4 ZYX SNX17 ZNF24 SLC25A28 PUS3 PPP2R5E ELMO2 AP3S1
GRB10 KRT27 CTRB2 ESCO2 AKR1B1 PSG6 SH3BP1 EVI5L ZFPM2 CCS C3orf38 WASHC4 LEO1 NAF1 ACKR4 COMMD3 ARHGEF28 FANCI ASPHD1 TAX1BP3 CALCRL TTC28 OGFOD1 DSTN THAP12
WBP4 BTBD3 IPO5 MELTF UBE2T ANGPTL8 USP54 ZNF674 FANCD2 YIF1B TIPARP C2orf78 MORF4L2 ARMC5 CCDC93 RFFL MSL3 WASL LOC391003 LIN37 GABRA3 ERCC6L COMMD10 CSNK2A1 RAB42
POLE3 SIRPB1 ZFP36L1 UBALD1 SHOC2 MXRA7 NRM ZNF611 JUN WASF2 ADRM1 PLIN4 NUP35 SNRK INAVA TMEM14B FOXRED2 CLDND1 KCNMA1 RBFOX2

Set: RPE1SS77
Immortalized Epithelial Cells, Retinal cell line (Cancer Dependency Map)
Link: https://depmap.org/portal/cell_line/ACH-002463
